Phenotype: chemical compound accumulation: decreased (isobutanol)
Species: Saccharomyces cerevisiae S288C
Database: Saccharomyces Genome Database phenotype annotations
Parent terms: is a chemical compound accumulation: decreased

Genes whose perturbation gives this phenotype (8):
- HOM6 (homoserine dehydrogenase): null, classical genetics, sorghum juice fermentation medium | α-amino nitrogen (270mg/ PMID:33397627
- BAT2 (branched-chain-amino-acid transaminase BAT2): null, classical genetics, similar decrease in levels seen for amyl alcohol and isoamyl alcohol PMID:11341309; null, classical genetics, sorghum juice fermentation medium | α-amino nitrogen (270mg/ PMID:33397627; null, classical genetics, sorghum juice fermentation medium | α-amino nitrogen (65mg/L PMID:33397627
- AGP1 (amino acid transporter AGP1): null, classical genetics, sorghum juice fermentation medium | α-amino nitrogen (270mg/ PMID:33397627
- PDC1 (indolepyruvate decarboxylase 1): null, classical genetics, 172.46% decrease in the concentration of isobutanol PMID:33502852
- ADH5 (alcohol dehydrogenase ADH5): null, classical genetics, sorghum juice fermentation medium | α-amino nitrogen (65mg/L PMID:33397627; null, classical genetics PMID:33502852
- ADH6 (NADP-dependent alcohol dehydrogenase): null, classical genetics PMID:33502852
- YML082W (putative cystathionine gamma-synthase): null, classical genetics, 27.57% decrease in the concentration of isobutanol PMID:33502852
- GDH1 (glutamate dehydrogenase (NADP(+)) GDH1): null, classical genetics PMID:33204707; null, classical genetics, sorghum juice fermentation medium | α-amino nitrogen (65mg/L PMID:33397627
